GO term: RNA polymerase inhibitor activity
Species: Bos taurus
Database: Gene Ontology annotations
Description: Binds to and stops, prevents or reduces the activity of RNA polymerase.
Identifier: GO:0140870
Parent terms: is a enzyme inhibitor activity
Aspect: molecular function
Evidence codes: IEA electronic annotation; ISS sequence or structural similarity

Genes annotated directly (2):
- PPP1R15A (protein phosphatase 1 regulatory subunit 15A): enables, IEA
- UVSSA (UV stimulated scaffold protein A): enables, ISS

Genes annotated directly: contributes to, IEA (4):
- SUPT4H1 (SPT4 homolog, DSIF elongation factor subunit)
- NELFA (negative elongation factor complex member A)
- NELFCD (negative elongation factor complex member C/D)
- NELFB (negative elongation factor complex member B)
